6 iModulon
Methylotuvimicrobium buryatense 5GB1, iModulonDB, dataset modulome

Category: Uncharacterized
Method: independent component analysis of an RNA expression compendium
Expression variance explained: 1.16%

Member genes:
- EQU24_RS00145: hypothetical protein [Translation, ribosomal structure and biogenesis]
- EQU24_RS00250: hypothetical protein
- EQU24_RS03455: hypothetical protein
- EQU24_RS04120: AAA family ATPase [Replication, recombination and repair]
- EQU24_RS06205: hypothetical protein
- EQU24_RS08030: IS4 family transposase [Replication, recombination and repair]
- EQU24_RS08840: transposase
- EQU24_RS08855: hypothetical protein [Function unknown]
- EQU24_RS09155: hypothetical protein
- EQU24_RS10680: IS4 family transposase [Replication, recombination and repair]
- EQU24_RS10685: hypothetical protein
- EQU24_RS10985: DUF4255 domain-containing protein [Function unknown]
- EQU24_RS11915: IS66 family transposase [Replication, recombination and repair]
- EQU24_RS12210: hypothetical protein [Energy production and conversion]
- EQU24_RS14560: CsbD family protein
- EQU24_RS15740: hypothetical protein
- EQU24_RS16380: hypothetical protein
- EQU24_RS17325: hypothetical protein [Function unknown]
- EQU24_RS17430: integrase
- EQU24_RS20980: ISAs1 family transposase [Replication, recombination and repair]
